Organism: Homo sapiens
Source: miEAA, NPInter precursor

microRNAs (2):
hsa-mir-148b hsa-mir-148a

microRNA set: SCARNA7
